Organism: Homo sapiens
Source: Enrichr library DisGeNET
Set type: genes associated with a disease
Resource: https://www.disgenet.org

Genes (18):
ABO ARAP1 CD177 CD81 CTLA4 DDR1 FCGR3A FCGR3B HLA-DRB1 ITGA2 ITGB3 MME NR3C2 POU2F3 RHCE RHD RN7SL263P TRIM21

Gene set: Alloimmunisation
